Organism: Mus musculus
Source: Mouse Genome Informatics, Mammalian Phenotype annotations of single-gene genotypes

Genes whose perturbation gives this phenotype (3):
- Entpd1 (ectonucleoside triphosphate diphosphohydrolase 1): Entpd1<tm1Rdr>/Entpd1<tm1Rdr> PMID:10470077
- Mpig6b (megakaryocyte and platelet inhibitory receptor G6b): Mpig6b<tm1.1Arte>/Mpig6b<tm1.1Arte> PMID:23112346
- Sh2b3 (SH2B adaptor protein 3): Sh2b3<tm1Paw>/Sh2b3<tm1Paw> PMID:12070287

Phenotype: spleen fibrosis
invasion of fibrous connective tissue into the spleen, often resulting from inflammation or injury
Identifier: MP:0011746
Synonyms: fibrotic spleen
Parent terms: is a abnormal spleen morphology
